Organism: Macaca mulatta
Source: Gene Ontology annotations
Aspect: molecular function
Evidence codes: IBA biological aspect of ancestor; IEA electronic annotation

Genes annotated directly (3):
- ANP32E (acidic nuclear phosphoprotein 32 family member E): enables, IBA; IEA
- TESC (tescalcin): enables, IBA
- URI1 (URI1 prefoldin like chaperone): enables, IBA

Genes annotated directly: enables, IEA (5):
- CTNND1 (catenin delta 1)
- LOC697876
- PPP1R14B
- PPP1R14C
- STYXL1 (serine/threonine/tyrosine interacting like 1)

Further genes annotated to more specific terms (31):
PPP1R26 PPP1R1C TPRN TRIR LGALS3 STYX PRR3 CIP2A PPP1R2 PPME1 BOD1 PABIR3 YWHAB PPP1R1A PPP1R11 PPP4R4 PPP1R2C HSP90B1 MGAT5 MYOZ1 PPP1R1B LMTK2 PTN ARPP19 RCAN1
PPP1R14A PPP1R17 CRY2 PPP1R14D PPP1R10 PABIR2

GO term: phosphatase inhibitor activity
Binds to and stops, prevents or reduces the activity of a phosphatase.
Identifier: GO:0019212
Parent terms: is a enzyme inhibitor activity; is a phosphatase regulator activity
Child terms with annotated genes: pseudophosphatase activity (2); protein phosphatase inhibitor activity (33)
